Set: Increased Circulating Creatinine Level (MP:0005553)
Species: Mus musculus
Database: Enrichr library KOMP2 Mouse Phenotypes 2022
Set type: genes associated with a phenotype
Resource: https://www.mousephenotype.org/

Genes (133):
- Asphd1 (aspartate beta-hydroxylase domain containing 1)
- Spata3 (spermatogenesis associated 3)
- Pgam5 (phosphoglycerate mutase family member 5)
- Csmd1 (CUB and Sushi multiple domains 1)
- Duox2 (dual oxidase 2)
- Wdr89 (WD repeat domain 89)
- Ifnar1 (interferon (alpha and beta) receptor 1)
- Tmem127 (transmembrane protein 127)
- Gnao1 (guanine nucleotide binding protein, alpha O)
- Mras (muscle and microspikes RAS)
- Arid1b (AT-rich interaction domain 1B)
- Capza2 (capping actin protein of muscle Z-line subunit alpha 2)
- Gckr (glucokinase regulatory protein)
- Jarid2 (jumonji and AT-rich interaction domain containing 2)
- Mrps35 (mitochondrial ribosomal protein S35)
- Sdc1 (syndecan 1)
- Gpr22 (G protein-coupled receptor 22)
- Ndufs1 (NADH:ubiquinone oxidoreductase core subunit S1)
- Slc13a3 (solute carrier family 13 (sodium-dependent dicarboxylate transporter), member 3)
- Ucn3 (urocortin 3)
- Nr1i2 (nuclear receptor subfamily 1, group I, member 2)
- Rspo1 (R-spondin 1)
- Irf6 (interferon regulatory factor 6)
- Dbn1 (drebrin 1)
- Actg2 (actin, gamma 2, smooth muscle, enteric)
- Aqp3 (aquaporin 3)
- Klrc3 (killer cell lectin-like receptor subfamily C, member 3)
- Clk1 (CDC-like kinase 1)
- Lrba (LPS-responsive beige-like anchor)
- Tpm1 (tropomyosin 1, alpha)
- Serpinb2 (serine (or cysteine) peptidase inhibitor, clade B, member 2)
- Fyttd1 (forty-two-three domain containing 1)
- Thra (thyroid hormone receptor alpha)
- Scand1 (SCAN domain-containing 1)
- Eif2b5 (eukaryotic translation initiation factor 2B, subunit 5 epsilon)
- Cbx6 (chromobox 6)
- Zfand3 (zinc finger, AN1-type domain 3)
- Acy3 (aminoacylase 3)
- Usp31 (ubiquitin specific peptidase 31)
- Decr2 (2-4-dienoyl-Coenzyme A reductase 2, peroxisomal)
- Mtarc1 (mitochondrial amidoxime reducing component 1)
- Slc22a8 (solute carrier family 22 (organic anion transporter), member 8)
- Wnt1 (WNT family member 1)
- Cpd (carboxypeptidase D)
- Ift43 (intraflagellar transport 43)
- Ptchd1 (patched domain containing 1)
- Fbxw8 (F-box and WD-40 domain protein 8)
- Mta3 (metastasis associated 3)
- Wdsub1 (WD repeat, SAM and U-box domain containing 1)
- Usp1 (ubiquitin specific peptidase 1)
- Blvrb (biliverdin reductase B)
- Rnf10 (ring finger protein 10)
- Nt5dc2 (5'-nucleotidase domain containing 2)
- Hpse (heparanase)
- Prmt6 (protein arginine N-methyltransferase 6)
- Abcg8 (ATP binding cassette subfamily G member 8)
- Lonrf2 (LON peptidase N-terminal domain and ring finger 2)
- Kctd15 (potassium channel tetramerisation domain containing 15)
- Stard9 (StAR related lipid transfer domain containing 9)
- Gpd1 (glycerol-3-phosphate dehydrogenase 1 (soluble))
- Slc12a1 (solute carrier family 12, member 1)
- Lrrc23 (leucine rich repeat containing 23)
- Dctn1 (dynactin 1)
- Ruvbl1 (RuvB-like AAA ATPase 1)
- Pus7 (pseudouridylate synthase 7)
- Nfya (nuclear transcription factor-Y alpha)
- Adar (adenosine deaminase, RNA-specific)
- Morc4 (microrchidia 4)
- Igsf9 (immunoglobulin superfamily, member 9)
- Col4a5 (collagen, type IV, alpha 5)
- Bpgm (2,3-bisphosphoglycerate mutase)
- Kdm4b (lysine (K)-specific demethylase 4B)
- Fsbp (fibrinogen silencer binding protein)
- Cxcr2 (C-X-C motif chemokine receptor 2)
- Chchd10 (coiled-coil-helix-coiled-coil-helix domain containing 10)
- Spred3 (sprouty-related EVH1 domain containing 3)
- Plpp3 (phospholipid phosphatase 3)
- Cdk18 (cyclin dependent kinase 18)
- Bcl7c (B cell CLL/lymphoma 7C)
- Duoxa2 (dual oxidase maturation factor 2)
- Srsf4 (serine and arginine-rich splicing factor 4)
- Tox4 (TOX high mobility group box family member 4)
- Spryd3 (SPRY domain containing 3)
- Lmo7 (LIM domain only 7)
- Clcnkb (chloride channel, voltage-sensitive Kb)
- Ulk3 (unc-51-like kinase 3)
- Dph6 (diphthamine biosynthesis 6)
- Id2 (inhibitor of DNA binding 2)
- Cacna1f (calcium channel, voltage-dependent, alpha 1F subunit)
- Fads6 (fatty acid desaturase domain family, member 6)
- Cyp17a1 (cytochrome P450, family 17, subfamily a, polypeptide 1)
- Ppil1 (peptidylprolyl isomerase (cyclophilin)-like 1)
- Prss53 (serine protease 53)
- Unc13c (unc-13 homolog C)
- Prdm2 (PR domain containing 2, with ZNF domain)
- Ubp1 (upstream binding protein 1)
- Socs2 (suppressor of cytokine signaling 2)
- Abcb4 (ATP-binding cassette, sub-family B member 4)
- Snca (synuclein, alpha)
- Sgms1 (sphingomyelin synthase 1)
- Camkmt (calmodulin-lysine N-methyltransferase)
- Nox4 (NADPH oxidase 4)
- Nudcd3 (NudC domain containing 3)
- Adam33 (a disintegrin and metallopeptidase domain 33)
- Gbp5 (guanylate binding protein 5)
- Dlgap4 (DLG associated protein 4)
- Rab4b (RAB4B, member RAS oncogene family)
- Sgo1 (shugoshin 1)
- Setd1a (SET domain containing 1A)
- Acbd5 (acyl-Coenzyme A binding domain containing 5)
- Sirt2 (sirtuin 2)
- Stk3 (serine/threonine kinase 3)
- Tbc1d31 (TBC1 domain family, member 31)
- Dnpep (aspartyl aminopeptidase)
- Klhdc2 (kelch domain containing 2)
- Gpr176 (G protein-coupled receptor 176)
- Ndrg4 (N-myc downstream regulated gene 4)
- Mapk13 (mitogen-activated protein kinase 13)
- Lrmda (leucine rich melanocyte differentiation associated)
- Papolg (poly(A) polymerase gamma)
- Tbc1d22a (TBC1 domain family, member 22a)
- Magix (MAGI family member, X-linked)
- Ido1 (indoleamine 2,3-dioxygenase 1)
- Kctd1 (potassium channel tetramerisation domain containing 1)
- Alkbh6 (alkB homolog 6)
- Kiss1r (KISS1 receptor)
- Gtf2e2 (general transcription factor II E, polypeptide 2 (beta subunit))
- Pkd2l2 (polycystic kidney disease 2-like 2)
- Gbe1 (1,4-alpha-glucan branching enzyme 1)
- Trh (thyrotropin releasing hormone)
- Tead3 (TEA domain family member 3)
- Hddc2 (HD domain containing 2)
- Arl15 (ADP-ribosylation factor-like 15)
